Organism: Homo sapiens
Source: Enrichr library Rummagene transcription factors
Set type: gene sets mined from supplementary tables of open-access papers
Resource: https://rummagene.com/

Genes (14):
- AKT1 (AKT serine/threonine kinase 1)
- APC (APC regulator of Wnt signaling pathway)
- ATM (ATM serine/threonine kinase)
- DNMT3A (DNA methyltransferase 3 alpha)
- EGFR (epidermal growth factor receptor)
- GATA3 (GATA binding protein 3)
- GNAS (GNAS complex locus)
- MET (MET proto-oncogene, receptor tyrosine kinase)
- PAX5 (paired box 5)
- PRDM1 (PR/SET domain 1)
- RNF43 (ring finger protein 43)
- SMARCA4 (SWI/SNF related BAF chromatin remodeling complex subunit ATPase 4)
- SRSF2 (serine and arginine rich splicing factor 2)
- TRAF7 (TNF receptor associated factor 7)

Gene set: PMC7894002-CAS-112-537-s001.docx-0-IKZF1 IKZF1
Study: PMC7894002
